Compound: L-NNA
Species: Homo sapiens
Database: DSigDB
Evidence: PubChem bioassay activity

Targets (1):
- PTGER2 (prostaglandin E receptor 2): Active Concentration 20.0 uM
